GO term: histone mRNA metabolic process
Species: Macaca mulatta
Database: Gene Ontology annotations
Description: The chemical reactions and pathways involving an mRNA encoding a histone.
Identifier: GO:0008334
Synonyms: histone mRNA metabolism
Parent terms: is a mRNA metabolic process
Child terms with annotated genes: mRNA 3'-end processing by stem-loop binding and cleavage (6); histone mRNA catabolic process (8)
Aspect: biological process
Evidence codes: IEA electronic annotation

Genes annotated directly (3):
- MBLAC1 (metallo-beta-lactamase domain containing 1): involved in, IEA
- NCBP1 (nuclear cap binding protein subunit 1): involved in, IEA
- NCBP2 (nuclear cap binding protein subunit 2): involved in, IEA

Further genes annotated to more specific terms (14):
LSM10, CPSF2, EXOSC10, LSM11, CPSF3, XRN1, EXOSC4, UPF1, DCP2, TENT2, MTPAP, ATM, ZNF473, SLBP
